GO term: p38MAPK cascade
Species: Xenopus laevis
Database: Gene Ontology annotations
Description: A MAPK cascade containing at least the p38MAPK (MAPK14) MAP kinase, or Hog1 in yeast. It starts with the activation of a MAP3K, and the consecutive activation of a MPK2K and of p38MAPK. The cascade can also contain an additional tier: the upstream MAP4K. The kinases in each tier phosphorylate and activate the kinases in the downstream tier. The p38MAPK cascade is activated by stress signals, including hyperosmolarity, as well as by G protein-coupled receptors, growth factors, and cytokines, and results in cellular responses such as cell proliferation, cell differentiation, apoptosis and inflammation.
Identifier: GO:0038066
Synonyms: p38 cascade; p38 MAPK cascade
Parent terms: is a MAPK cascade
Aspect: biological process
Evidence codes: IEA electronic annotation; ISS sequence or structural similarity

Genes annotated directly (2):
- map3k20.L (mitogen-activated protein kinase kinase kinase 20 L homeolog): acts upstream of or within, IEA
- mapk14.S (mitogen-activated protein kinase 14 S homeolog): acts upstream of or within, IEA; ISS
